microRNA set: Chromosome 2
Species: Rattus norvegicus
Database: miEAA, miRBase Chromosomes mature

microRNAs (33):
rno-miR-190b-5p, rno-miR-449c-5p, rno-miR-16-5p, rno-miR-449c-3p, rno-miR-9b-3p, rno-miR-760-5p, rno-miR-582-5p, rno-miR-551b-5p, rno-miR-186-3p, rno-miR-9b-5p, rno-miR-124-3p, rno-miR-124-5p, rno-miR-92b-3p, rno-miR-190b-3p, rno-miR-2985, rno-miR-3541, rno-miR-1956-5p, rno-miR-6314, rno-miR-582-3p, rno-miR-16-3p, rno-miR-15b-5p, rno-miR-9a-3p, rno-miR-449a-5p, rno-miR-92b-5p, rno-miR-551b-3p,
rno-miR-137-3p, rno-miR-137-5p, rno-miR-760-3p, rno-miR-9a-5p, rno-miR-449a-3p, rno-miR-186-5p, rno-miR-1956-3p, rno-miR-15b-3p
